Charcot-Marie-Tooth disease X-linked dominant 1
Homo sapiens, Alliance of Genome Resources disease annotations

A Charcot-Marie-Tooth disease X-linked that has material basis in hemizygous or heterozygous mutation in the GJB1 gene on chromosome Xq13.

Identifier: DOID:0110209
Synonyms: Charcot-Marie-Tooth Disease, X-Linked, 1; CHARCOT-MARIE-TOOTH-LIKE DISEASE; Charcot-Marie-Tooth Neuropathy, X-Linked, 1; Charcot-Marie-Tooth neuropathy X-linked dominant 1; Charcot-Marie-Tooth peroneal muscular atrophy, X-linked; CMT1X
Parent terms: is a Charcot-Marie-Tooth disease type X; is a X-linked dominant disease
Evidence codes: IAGP association of genotype and phenotype; IEA electronic annotation

Associated genes (1):
- GJB1 (gap junction protein beta 1): implicated via orthology, IEA based on Gjb1 (Mmu) | implicated, IAGP
